# digital

Organism: Homo sapiens
Source: Harmonizome dataset GeneRIF Biological Term Annotations
Set type: biological term
Association: gene-biological term associations from literature-supported statements describing functions of genes
Measurement: association by literature curation

Genes (21):
BDNF, TIMP1, MKI67, KRAS, SLCO2A1, IL33, GSTP1, NPM1, VDR, HPGD, NFKB1, SLC24A3, HOXD13, GLI3, TP53, CFTR, RECK, MIF, ERBB2, KLK3, GNAS
